Organism: Saccharomyces cerevisiae
Source: YeastEnrichr library GO Molecular Function 2018
Set type: genes annotated to a Gene Ontology molecular function

Genes (26):
AHA1, APJ1, CDC39, ESF2, FES1, HCH1, HLJ1, INH1, JJJ1, LHS1, MDJ1, MDJ2, MGE1, NUP159, PAM18, RLP24, SEC17, SIL1, SPP2, SSE1, SSE2, STI1, VFA1, VTA1, XDJ1,
YDJ1

Gene list: ATPase regulator activity (GO:0060590)
